RNA endonuclease activity
Pseudomonas aeruginosa PAO1, Gene Ontology annotations

Catalysis of the cleavage of ester linkages within ribonucleic acid by creating internal breaks.

Identifier: GO:0004521
Synonyms: endoribonuclease activity
Parent terms: is a endonuclease activity; is a RNA nuclease activity
Child terms with annotated genes: RNA endonuclease activity producing 5'-phosphomonoesters, hydrolytic mechanism (7)
Aspect: molecular function
Evidence codes: IBA biological aspect of ancestor; IEA electronic annotation

Genes annotated directly (5):
- PA3614 (hypothetical protein): enables, IBA
- PA3982 (metalloprotease): enables, IBA; IEA
- rne (ribonuclease E): enables, IEA
- PA5335 (hypothetical protein): enables, IEA
- PA5048 (nuclease): enables, IBA

Further genes annotated to more specific terms (5):
PA3727, rnc, rnhA, rnhB, rnpA
